Organism: Homo sapiens
Source: Enrichr library HuBMAP ASCT plus B augmented w RNAseq Coexpression
Set type: marker genes of a cell type
Resource: https://hubmapconsortium.github.io/ccf-asct-reporter/

Genes (99):
ADAMTS12 ADCY8 ADGRL2 ADGRL3 ANK2 ANOS1 APOE ASTN1 BRINP1 CACNA2D1 CADM3 CDH11 COL11A1 COL16A1 COL22A1 COL4A1 COL4A2 CRMP1 CTNND2 DCLK1 DGKI DKK3 DOK5 DPYSL3 EFS
FBXL7 FRZB GAP43 GJA1 GPC4 GPRC5B HEPH ID4 IGDCC4 IGFBP5 KCNIP1 KDR LGI2 LRRC4C MAGEL2 MAP6 MDFI MEGF10 MMP2 MXRA5 NACAD NAV2 NDN NES NFASC
NKAIN4 NLGN4X NOTCH3 NRP2 NTM OPCML PABPC5 PCDHB10 PCDHB15 PCDHB5 PCDHGB7 PCDHGC3 PDLIM4 PDPN PDZRN3 PHLDB1 PRICKLE2 PTN PTPRD PTPRZ1 RASL12 RBP1 RMST RNF180 SDC3
SDK1 SEMA5B SEMA6D SFRP1 SH3PXD2B SHISA6 SPARC ST8SIA2 STK32A SYNDIG1 TCEAL7 TENM2 TENM4 THY1 TMEM200C TMEM47 TNC TSPAN11 TUBB2B UNC5D VANGL2 ZNF334 ZNF423 ZNF532

Gene list: Exc L3 Rorb Otogl (id:201)
